lipid localization
Homo sapiens, miEAA, miRPathDB GO Biological process mature

microRNAs (10):
hsa-miR-1249-3p hsa-miR-126-3p hsa-miR-199a-5p hsa-miR-19a-3p hsa-miR-223-3p hsa-miR-335-5p hsa-miR-33a-5p hsa-miR-365a-3p hsa-miR-378b hsa-miR-451a
